Organism: Mus musculus
Source: DoRothEA
Confidence scale: A (highest, curated) to E (lowest, predicted from motifs or co-expression)

Confidence C, negative mode of regulation (31):
- Fscn1 (fascin actin-bundling protein 1)
- Arid1a (AT-rich interaction domain 1A)
- Dnajb1 (DnaJ heat shock protein family (Hsp40) member B1)
- Rcsd1 (RCSD domain containing 1)
- Fkbp5 (FK506 binding protein 5)
- Bcl9l (B cell CLL/lymphoma 9-like)
- Ltbp4 (latent transforming growth factor beta binding protein 4)
- Rest (RE1-silencing transcription factor)
- Fcho1 (FCH domain only 1)
- Jade1 (jade family PHD finger 1)
- Plec (plectin)
- Tyro3 (TYRO3 protein tyrosine kinase 3)
- Rapgef3 (Rap guanine nucleotide exchange factor (GEF) 3)
- Atp6v0d1 (ATPase, H+ transporting, lysosomal V0 subunit D1)
- Oaz1 (ornithine decarboxylase antizyme 1)
- Pknox1 (Pbx/knotted 1 homeobox)
- Samd11 (sterile alpha motif domain containing 11)
- Nfic (nuclear factor I/C)
- Septin9 (septin 9)
- Ndst1 (N-deacetylase/N-sulfotransferase (heparan glucosaminyl) 1)
- Ptov1 (prostate tumor over expressed gene 1)
- Snx8 (sorting nexin 8)
- Slc1a5 (solute carrier family 1 (neutral amino acid transporter), member 5)
- Arrdc2 (arrestin domain containing 2)
- Pisd (phosphatidylserine decarboxylase)
- Fasn (fatty acid synthase)
- Tbc1d14 (TBC1 domain family, member 14)
- Eml2 (echinoderm microtubule associated protein like 2)
- Ercc1 (excision repair cross-complementing rodent repair deficiency, complementation group 1)
- Klhl21 (kelch-like 21)
- Ap3d1 (adaptor-related protein complex 3, delta 1 subunit)

Transcription factor: Klf13 (Kruppel-like transcription factor 13)
